Organism: Mus musculus
Source: Mouse Genome Informatics, Mammalian Phenotype annotations of single-gene genotypes

Genes whose perturbation gives this phenotype (17):
- B9d2 (B9 protein domain 2): B9d2<tm1a(EUCOMM)Wtsi>/B9d2<tm1a(EUCOMM)Wtsi>
- Egfr (epidermal growth factor receptor): Egfr<tm1Rdk>/Egfr<tm1Rdk> PMID:7630400
- Hoxc13 (homeobox C13): Hoxc13<tm1Mrc>/Hoxc13<tm1Mrc> PMID:9420327; Hoxc13<tm2Mrc>/Hoxc13<tm2Mrc> PMID:9420327
- Itgb4 (integrin beta 4): Itgb4<tm1Efu>/Itgb4<tm1Efu> PMID:8707838; Itgb4<tm1Son>/Itgb4<tm1Son> PMID:8673140
- Kdf1 (keratinocyte differentiation factor 1): Kdf1<shd>/Kdf1<shd> PMID:24075906
- Klf4 (Kruppel-like transcription factor 4 (gut)): Klf4<tm1Efu>/Klf4<tm1Efu> PMID:10431239
- Krt13 (keratin 13): Krt13<em1Hcha>/Krt13<em1Hcha> PMID:32758484
- Krt16 (keratin 16): Krt16<tm1(KOMP)Vlcg>/Krt16<tm1(KOMP)Vlcg> PMID:22336941
- Krt4 (keratin 4): Krt4<tm1Rak>/Krt4<tm1Rak> PMID:9727004
- Krt5 (keratin 5): Krt5<tm1Tmm>/Krt5<tm1Tmm> PMID:11408584
- Krt6a (keratin 6A): Krt6a/Krt6b<tm1Cou>/Krt6a/Krt6b<tm1Cou> PMID:10953016
- Krt6b (keratin 6B): Krt6a/Krt6b<tm1Cou>/Krt6a/Krt6b<tm1Cou> PMID:10953016
- Lamb3 (laminin, beta 3): Lamb3<IAP>/Lamb3<IAP> PMID:9271670
- Ngfr (nerve growth factor receptor (TNFR superfamily, member 16)): Ngfr<tm1Jae>/Ngfr<tm1Jae> PMID:15126035
- Pou2af2 (POU domain, class 2, associating factor 2): Pou2af2<em1Crva>/Pou2af2<em1Crva> PMID:35576971
- St14 (suppression of tumorigenicity 14 (colon carcinoma)): St14<Gt(RST485)Byg>/St14<Gt(RST485)Byg> PMID:16651618; St14<Gt(XM184)Byg>/St14<Gt(XM184)Byg> PMID:16651618
- Trp63 (transformation related protein 63): Trp63<tm2Brd>/Trp63<+> PMID:16107615

Further genes annotated to more specific terms (10):
- Elp1 (elongator complex protein 1)
- Sharpin (SHANK-associated RH domain interacting protein)
- Pou2f3 (POU domain, class 2, transcription factor 3)
- Bdnf (brain derived neurotrophic factor)
- Edar (ectodysplasin-A receptor)
- Entpd2 (ectonucleoside triphosphate diphosphohydrolase 2)
- Dst (dystonin)
- Sox2 (SRY (sex determining region Y)-box 2)
- Wnt10a (WNT family member 10A)
- Krt36 (keratin 36)

Phenotype: abnormal tongue epithelium morphology
any structural anomaly of the epithelial layer of the tongue
Identifier: MP:0000764
Parent terms: is a abnormal tongue morphology
Child terms with annotated genes: abnormal filiform papillae morphology (7); abnormal tongue squamous epithelium morphology (2); abnormal gustatory papillae morphology (10)
